Organism: Homo sapiens
Source: miEAA, GO Annotations indirect mature

microRNAs (70):
- hsa-miR-1228-3p
- hsa-miR-1236-3p
- hsa-miR-1297
- hsa-miR-1304-3p
- hsa-miR-149-5p
- hsa-miR-1827
- hsa-miR-192-5p
- hsa-miR-204-5p
- hsa-miR-211-5p
- hsa-miR-214-5p
- hsa-miR-215-5p
- hsa-miR-24-3p
- hsa-miR-26a-5p
- hsa-miR-26b-5p
- hsa-miR-3064-5p
- hsa-miR-3116
- hsa-miR-3124-3p
- hsa-miR-3126-3p
- hsa-miR-3159
- hsa-miR-320e
- hsa-miR-34a-5p
- hsa-miR-3652
- hsa-miR-3680-3p
- hsa-miR-377-3p
- hsa-miR-3937
- hsa-miR-412-3p
- hsa-miR-4282
- hsa-miR-4284
- hsa-miR-4430
- hsa-miR-4446-5p
- hsa-miR-4465
- hsa-miR-4740-3p
- hsa-miR-4755-5p
- hsa-miR-4768-5p
- hsa-miR-4772-3p
- hsa-miR-4794
- hsa-miR-5001-3p
- hsa-miR-5006-3p
- hsa-miR-520f-5p
- hsa-miR-609
- hsa-miR-623
- hsa-miR-627-3p
- hsa-miR-6504-3p
- hsa-miR-6504-5p
- hsa-miR-6514-3p
- hsa-miR-6515-3p
- hsa-miR-660-3p
- hsa-miR-661
- hsa-miR-664a-5p
- hsa-miR-6754-3p
- hsa-miR-6762-5p
- hsa-miR-6772-5p
- hsa-miR-6776-5p
- hsa-miR-6778-3p
- hsa-miR-6791-3p
- hsa-miR-6811-3p
- hsa-miR-6817-3p
- hsa-miR-6829-3p
- hsa-miR-6833-3p
- hsa-miR-6836-3p
- hsa-miR-6837-3p
- hsa-miR-6842-3p
- hsa-miR-6845-5p
- hsa-miR-6847-3p
- hsa-miR-6872-3p
- hsa-miR-6873-3p
- hsa-miR-6890-3p
- hsa-miR-7110-3p
- hsa-miR-7151-3p
- hsa-miR-942-5p

microRNA set: valine catabolic process (GO:0006574)
